negative regulation of glycine import across plasma membrane
Homo sapiens, Gene Ontology annotations

Any process that stops, prevents or reduces the frequency, rate or extent of glycine import into a cell.

Identifier: GO:1900924
Synonyms: down regulation of glycine import; down-regulation of glycine import; downregulation of glycine import
Parent terms: is a negative regulation of organic acid transport; is a negative regulation of transmembrane transport; is a negative regulation of amino acid transport; is a regulation of glycine import across plasma membrane
Regulates: negatively regulates glycine import across plasma membrane
Aspect: biological process
Evidence codes: IEA electronic annotation

Genes annotated directly (2):
- RGS2 (regulator of G protein signaling 2): involved in, IEA
- RGS4 (regulator of G protein signaling 4): involved in, IEA
